# RBMS2

Organism: Homo sapiens
Source: Harmonizome dataset Pathway Commons Protein-Protein Interactions
Set type: interacting protein
Association: protein-protein associations from low-throughput or high-throughput protein-protein interaction data
Measurement: association by data aggregation

RNA binding motif, single stranded interacting protein 2. The protein encoded by this gene is a member of a small family of proteins which bind single stranded DNA/RNA. These proteins are characterized by the presence of two sets of ribonucleoprotein consensus sequence (RNP-CS) that contain conserved motifs, RNP1 and RNP2, originally described in RNA binding proteins, and required for DNA binding. The RBMS proteins have been implicated in such diverse functions as DNA replication, gene transcription, cell cycle progression and apoptosis. This protein was isolated by phenotypic complementation of cdc2 and cdc13 mutants of yeast and is thought to suppress cdc2 and cdc13 mutants through the induction of translation of cdc2. [provided by RefSeq, Jul 2008] (NCBI Entrez Gene Database, 5939)

Genes (93):
CAVIN1 LGALS1 RCN1 GANAB NUP93 TXN TSN TFAM SMTN HSPB1 SERPINH1 SSBP1 TKT RUNX1 FHL2 ACTC1 CUL3 FN1 RPL13 QPCTL LMNA UBA52 TCF12 SMC4 TRA2B
EIF4H ADNP CBFB ERC1 CKAP4 RIF1 HSPA1B NDUFAF3 YBX1 RBPJ CYC1 MYC NDUFS2 TSR1 OPA1 DDX28 SRPK1 PRPF6 RARS1 PHLDB2 MZT2B SRSF3 ACTG1 ADIPOR1 NONO
SH3BP4 TP53 EP400 TUBA4A SSR1 AFAP1 FOXP1 MAX ETV3 EEF1G MRPL53 DDX17 P3H1 CTNND1 RPS27L FOSL1 ANXA2 PDLIM7 ECSIT CAVIN3 CDYL TF ATP5MF TRIM21 SYNCRIP
CHCHD3 RNF130 RFC4 AKAP8 CALM1 CAMK2D SRP9 MRPL16 FLNA IGF2BP3 CTPS1 SDF2L1 ERBIN DNAJB12 DNAJB11 DIPK1B NABP2 PSMD2

Link: http://www.ncbi.nlm.nih.gov/gene/5939
